Organism: Homo sapiens
Source: DisGeNET, all sources
Class: Neoplastic Process

Score 0.1 to 0.3 (63):
- JAK2 (Janus kinase 2)
- TP53 (tumor protein p53)
- GATA1 (GATA binding protein 1)
- CALR (calreticulin)
- MPL (MPL proto-oncogene, thrombopoietin receptor)
- NBN (nibrin)
- ABL1 (ABL proto-oncogene 1, non-receptor tyrosine kinase)
- STS (steroid sulfatase)
- ATRX (ATRX chromatin remodeler)
- BCL2 (BCL2 apoptosis regulator)
- BCR (BCR activator of RhoGEF and GTPase)
- BLM (BLM RecQ like helicase)
- RUNX1 (RUNX family transcription factor 1)
- CD34 (CD34 molecule)
- CDKN2A (cyclin dependent kinase inhibitor 2A)
- CDKN2B (cyclin dependent kinase inhibitor 2B)
- ETV6 (ETS variant transcription factor 6)
- EVC (EvC ciliary complex subunit 1)
- FLT3 (fms related receptor tyrosine kinase 3)
- GATA2 (GATA binding protein 2)
- GLI1 (GLI family zinc finger 1)
- GSTM1 (glutathione S-transferase mu 1)
- LIG4 (DNA ligase 4)
- KMT2A (lysine methyltransferase 2A)
- MPO (myeloperoxidase)
- MTHFR (methylenetetrahydrofolate reductase)
- MTTP (microsomal triglyceride transfer protein)
- ABCB1 (ATP binding cassette subfamily B member 1)
- RPL5 (ribosomal protein L5)
- RPL11 (ribosomal protein L11)
- RPL15 (ribosomal protein L15)
- RPL18 (ribosomal protein L18)
- RPL26 (ribosomal protein L26)
- RPL27 (ribosomal protein L27)
- RPL35A (ribosomal protein L35a)
- RPS7 (ribosomal protein S7)
- RPS10 (ribosomal protein S10)
- RPS15A (ribosomal protein S15a)
- RPS17 (ribosomal protein S17)
- RPS19 (ribosomal protein S19)
- RPS24 (ribosomal protein S24)
- RPS26 (ribosomal protein S26)
- RPS27 (ribosomal protein S27)
- RPS28 (ribosomal protein S28)
- RPS29 (ribosomal protein S29)
- TYROBP (transmembrane immune signaling adaptor TYROBP)
- WAS (WASP actin nucleation promoting factor)
- WIPF1 (WAS/WASL interacting protein family member 1)
- WT1 (WT1 transcription factor)
- XRCC4 (X-ray repair cross complementing 4)
- HRX (Hyperreflexia)
- MLLT10 (MLLT10 histone lysine methyltransferase DOT1L cofactor)
- PIGL (phosphatidylinositol glycan anchor biosynthesis class L)
- SH2B3 (SH2B adaptor protein 3)
- RPL35 (ribosomal protein L35)
- TBC1D9 (TBC1 domain family member 9)
- DYNC2LI1 (dynein cytoplasmic 2 light intermediate chain 1)
- ADA2 (adenosine deaminase 2)
- TREM2 (triggering receptor expressed on myeloid cells 2)
- TET2 (tet methylcytosine dioxygenase 2)
- TSR2 (TSR2 ribosome maturation factor)
- EVC2 (EvC ciliary complex subunit 2)
- ALL1 (Leukemia, acute lymphocytic, susceptibility to, 1)

Score below 0.1, mostly text-mined (575):
CD38, KIT, NUP98, TRBV20OR9-2, MRPL28, SUB1, NXT1, BAALC, H3P9, HOXA9, ABCC1, MYC, PIK3CA, PICALM, CD19, MECOM, FANCB, GSTT1, MLLT1, AFF1, MME, NRAS, PIK3CB, PIK3CD, PIK3CG,
H3P10, CD79A, CYP2D6, NQO1, MEIS1, NOTCH1, VEGFA, SLCO6A1, GSTK1, ABO, CALM1, CALM2, CALM3, RUNX1T1, CD6, CCR7, CSF2, CSF3, ERG, FHIT, HLA-DRB1, IGFBP7, LMO2, MSH3, NCAM1,
PAX5, PBX1, PTPN11, TAL1, TNF, TPMT, KAT6A, ABCG2, SNAP91, PRAME, HPGDS, DOT1L, RBM45, ZNF384, AKT1, CALCA, CBFB, CBL, CRYZ, CYP1A1, CYP2B6, ETS1, FGFR1, GSTP1, HLA-A,
HLA-B, HLA-E, HOXD13, IFNA1, IFNA13, IL3, IL6, MDM2, MDM4, MLLT6, MYH11, NPM1, PDGFRA, SCT, SOAT1, TLR4, TYMS, CXCR4, ELL, CNTNAP1, CEBPZ, NCOA2, PPP1R13L, WT1-AS, RTEL1,
RALGAPB, A2ML1, BCRP2, NAT2, APAF1, ARR3, ATM, BDNF, BMI1, BRCA2, CASR, CD22, CD33, CDKN2C, CDX2, CFTR, CREBBP, CSF3R, CTLA4, CXADR, DNMT3A, DUSP7, EIF4E, ERCC2, PTK2B,
FLT1, FUS, GNA15, HFE, HIF1A, HLA-G, HMOX1, TLX1, IGFBP2, IL1A, IL1B, IL2, IL4, JAK1, AFF3, LEP, LEPR, MDK, MEN1, CD200, MTX1, MYB, NGFR, ABCB4, PRKAR1A,
PSMB6, PTPN6, PTPRC, RB1, OPN1LW, SLC12A3, SPG7, STAT3, STC1, TCF3, TERF1, TERF2, TSC1, WEE1, YY1, NR0B2, SOCS1, ABCC3, PROM1, TBPL1, NR1I3, TRIM13, IKZF1, KDM1A, LETMD1,
DLL1, SETD2, TESC, STYK1, PAG1, PCBP4, NOD2, BCL11B, MARCKSL1, WLS, FIP1L1, TMEM132D, MIR34A, BCRP3, CXADRP1, LOC107987479, ACTB, ADAR, ADCYAP1R1, ADM, PARP1, AFM, ALK, APP, FAS,
ARAF, BAX, CCND1, OPN1SW, BNIP3, BRCA1, BRAF, ZFP36L2, BTG1, C4BPA, CASP5, RUNX3, CCNA2, CD1C, CD14, TNFRSF8, CD40LG, CD59, CDA, CDH5, CDH9, CDK4, CDKN2D, CDKN3, CDX4,
CEBPE, CFL1, CCR5, COL11A2, KLF6, COX8A, CSF1R, VCAN, CTAA1, CTNNB1, CTPS1, CTSG, CUX1, CYP3A4, CYP3A5, CD55, DAP, ACE, DHFR, DPP4, ATN1, DUSP2, EBF1, EGFR, ENG,
EP300, EPHA7, EPHB2, ETS2, EVPL, EWSR1, EZH2, F2, F5, F9, F10, FANCC, FANCD2, FAP, FER, FGF4, FGF8, FOXM1, AFF2, FN1, FPGS, FUT4, GATA3, GH1, H2AX,
HCLS1, HDC, HLA-C, HLA-DPB1, HLX, HMGB1, SLC29A2, HNRNPA1, HOXA@, HOXB4, HPRT1, AGFG2, PRMT1, HTC2, HTN3, IRF8, ID4, IDH1, IDH2, IDUA, IFNA2, IFNAR1, IFNAR2, IGF2, IGH,
IL2RB, IL5, IL6ST, IL7R, IL10, IL11, IL16, TNFRSF9, IL18, INPP5D, IRF1, IRF4, ITGA4, KIR2DL1, KRAS, RPSA, STMN1, LBR, LGALS1, LMO1, LNPEP, LPP, LRP1, LTA, LTF,
LYL1, MXD1, MBL2, MCL1, MEF2D, MGMT, MLF1, MLLT3, FOXO4, MMP2, MOS, MSH2, MTHFD1, MTRR, MXI1, MYH9, NELL1, NF1, NF2, NNAT, GNE, NOP2, NPY, NTRK1, OGG1,
PARN, PCM1, PCNA, SERPINB6, PITX2, PLK1, PML, PRB1, MAPK1, MAP2K7, EIF2AK2, PTPN1, PTPRA, RAB3A, RAD51, RARA, RARG, KDM5A, REG1A, RFC1, RPS27A, RYK, CXCL12, SELE, SET,
SFRP5, SRSF1, STIL, SMARCA1, SMARCB1, FSCN1, SORL1, SOX4, STAT1, STAT5A, STAT5B, SULT1A1, SULT2A1, TAC1, TACR1, TF, NR2F2, TFR2, TFRC, THPO, THY1, TIMP2, TLR2, CLDN5, TNFRSF1B,
TOP2A, TP53BP2, TP73, TPM3, TSC2, TXN, TYR, UBE2I, UNG, VIP, VTN, VWF, WNT5A, XRCC1, MAFK, PTP4A2, MLF2, TAF15, ZRSR2, FZD6, MAD1L1, CUL2, SMARCA5, KHSRP, PSMG1,
BECN1, TNFSF10, TNFRSF10B, TRIM24, NRP1, SOCS2, GGH, LDB1, PER3, NOL3, ANGPTL1, HACD1, AURKB, CYTH1, SOCS6, LITAF, EEF1E1, CLOCK, AKAP12, NCOR1, RIMS2, HDAC9, SV2B, MVP, DMTF1,
ABI1, HDAC6, BCL2L10, ABCB6, ACTR1A, LRPPRC, ARFRP1, ZNF197, PRG4, TRIB1, SEMA3A, YAP1, MERTK, CAP1, SORBS1, KDM5B, SEPTIN9, HPSE, EHMT2, APOBEC2, MLLT11, GTF2A1L, STON1, PIM2, ADRM1,
WDR5, BTN3A1, PTP4A3, PSIP1, ANKRD26, NLRP1, PLA2R1, KDM4C, ZNF423, SIRT1, SF3B1, BRD4, SMUG1, SULT4A1, PART1, CCDC28A, TINF2, SIGLEC7, DKK3, NAAA, TLX3, CRYL1, LEF1, FZR1, ATRAID,
CHMP5, IL23A, TLR9, WBP1L, ANKHD1, LAMTOR1, FANCL, HEMGN, NLRP2, NSUN5, AP5M1, NXF2, AVEN, BIRC6, HPSE2, XYLT2, RBM15, IRX3, LIN28A, DHDDS, ASRGL1, CD276, ARHGAP24, SETDB2, NSRP1,
PRAM1, ARID5B, TCHP, C19orf48P, ATAD1, MLIP, DNER, TPPP2, TAF8, CD200R1, ASXL1, UNC13D, LAMA1, BTBD8, FRYL, P2RY8, STON1-GTF2A1L, ABCB5, LINC01193, ASPG, CASC15, NANOGP1, LINC01194, MIRLET7B, MIR142,
MIR146A, MIR181A2, MIR222, MIR223, MIR27A, MIR34B, MIR17HG, MIR196B, BCRP1, XAGE1B, ANXA8, XAGE1A, ANXA8L1, CT45A2, RGPD2, RNA28SN5, HOTAIR, CD24, OCLN, H3P12, AK6, LINC01152, RNA28SN4, RNA28S5, H3P13

Disease: Acute leukemia
UMLS: C0085669
